medium-chain fatty acid metabolic process
Homo sapiens, Gene Ontology annotations

The chemical reactions and pathways involving a medium-chain fatty acid. A medium-chain fatty acid has an aliphatic tail containing 6 to 12 carbons.

Identifier: GO:0051791
Synonyms: medium chain fatty acid metabolic process; medium chain fatty acid metabolism; medium-chain fatty acid metabolism
Parent terms: is a fatty acid metabolic process
Child terms with annotated genes: lauric acid metabolic process (3); medium-chain fatty acid biosynthetic process (6); medium-chain fatty acid catabolic process (4)
Aspect: biological process
Evidence codes: IDA direct assay; IEA electronic annotation

Genes annotated directly (5):
- ACAD9 (acyl-CoA dehydrogenase family member 9): involved in, IDA PMID:16020546
- ACADM (acyl-CoA dehydrogenase medium chain): involved in, IDA PMID:1970566; IEA
- CES1 (carboxylesterase 1): involved in, IDA (has input cholesteryl oleate; has output oleate) PMID:11015575
- CRAT (carnitine O-acetyltransferase): involved in, IDA PMID:23485643
- CROT (carnitine O-octanoyltransferase): involved in, IDA PMID:10486279

Further genes annotated to more specific terms (9):
- CYP4A22 (cytochrome P450 family 4 subfamily A member 22)
- CYP4Z1 (cytochrome P450 family 4 subfamily Z member 1)
- ACOT7 (acyl-CoA thioesterase 7)
- OLAH (oleoyl-ACP hydrolase)
- ABHD2 (abhydrolase domain containing 2, acylglycerol lipase)
- ABHD3 (abhydrolase domain containing 3, phospholipase)
- ABHD1 (abhydrolase domain containing 1)
- OXSM (3-oxoacyl-ACP synthase, mitochondrial)
- CYP4A11 (cytochrome P450 family 4 subfamily A member 11)
